microRNA set: glutamate reuptake (GO:0051935)
Species: Mus musculus
Database: miEAA, GO Annotations indirect mature

microRNAs (27):
mmu-let-7b-5p, mmu-miR-1195, mmu-miR-1199-5p, mmu-miR-124-3p, mmu-miR-149-5p, mmu-miR-15a-5p, mmu-miR-181a-5p, mmu-miR-185-5p, mmu-miR-1896, mmu-miR-1931, mmu-miR-1943-5p, mmu-miR-1955-3p, mmu-miR-19b-3p, mmu-miR-223-3p, mmu-miR-3059-5p, mmu-miR-3073a-5p, mmu-miR-3089-5p, mmu-miR-324-3p, mmu-miR-3473a, mmu-miR-376c-3p, mmu-miR-425-5p, mmu-miR-433-3p, mmu-miR-470-5p, mmu-miR-679-3p, mmu-miR-686,
mmu-miR-804, mmu-miR-882
